Set: 46, XY Disorder Of Sex Development
Species: Homo sapiens
Database: Enrichr library GeDiPNet 2023
Set type: genes associated with a disease
Resource: http://gedipnet.bicnirrh.res.in/

Genes (9):
- AKR1C2 (aldo-keto reductase family 1 member C2)
- AKR1C4 (aldo-keto reductase family 1 member C4)
- CYB5A (cytochrome b5 type A)
- CYP11A1 (cytochrome P450 family 11 subfamily A member 1)
- CYP17A1 (cytochrome P450 family 17 subfamily A member 1)
- HSD17B3 (hydroxysteroid 17-beta dehydrogenase 3)
- LHCGR (luteinizing hormone/choriogonadotropin receptor)
- NR5A1 (nuclear receptor subfamily 5 group A member 1)
- SRD5A2 (steroid 5 alpha-reductase 2)
